Organism: Danio rerio
Source: FishEnrichr library KEGG 2019
Set type: genes taking part in a curated pathway

Genes (137):
abca2, abcb9, acp2, acp5a, acp5b, aga, ap1b1, ap1g1, ap1m1, ap1m2, ap1m3, ap1s1, ap1s2, ap1s3b, ap3b1a, ap3b2, ap3d1, ap3m1, ap3m2, ap3s1, ap3s2, ap4b1, ap4e1, ap4m1, ap4s1,
arsa, arsb, arsg, asah1a, asah1b, atp6ap1a, atp6ap1b, atp6v0a1a, atp6v0a1b, atp6v0a2a, atp6v0a2b, atp6v0b, atp6v0ca, atp6v0cb, atp6v0d1, atp6v1h, cd164, cd63, cd68, cln3, cln5, clta, cltb, cltca, cltcb,
ctns, ctsa, ctsba, ctsbb, ctsc, ctsd, ctsf, ctsh, ctsk, ctsl.1, ctsla, ctslb, ctso, ctss1, ctss2.1, ctss2.2, ctsz, dnase2, dnase2b, entpd4, gaa, gaa2, galca, galcb, galns,
gba1, gga1, gga3a, gga3b, gla, glb1, gm2a, gnptab, gnptg, gnsa, gnsb, gusb, hexa, hexb, hgsnat, ids, idua, igf2r, lamp1a, lamp1b, laptm4a, laptm4b, lgmn, lipf, litaf,
m6pr, man2b1, manba, mcoln1a, mcoln1b, mfsd8, mfsd8l2, naga, naglu, nagpa, napsa, neu1, nots, npc1, npc2.1, pla2g15, ppt1, ppt2a.2, ppt2a.4, ppt2b, psap, scarb2a, scarb2c, sgsh, si:ch211-122f10.4,
si:dkey-159a18.1, si:dkey-192p21.6, slc11a2, slc17a5, smpd1, sort1a, sort1b, sumf1, tcirg1a, tcirg1b, tpp1, zgc:153169

Gene set: Lysosome
